Nuclear Membrane Organization (GO:0071763)
Homo sapiens, Enrichr library GO Biological Process 2026

Set type: genes annotated to a Gene Ontology biological process
Resource: http://www.geneontology.org/

Genes (29):
AKAP8L, ATR, CHMP1A, CHMP1B, CHMP2A, CHMP2B, CHMP3, CHMP4A, CHMP4B, CHMP4C, CHMP5, CHMP6, CHMP7, EMD, GPER1, LEMD2, NEMP1, NSFL1C, PADI4, SPAST, TARDBP, TMEM43, TOR1A, TOR1AIP1, TOR1B,
UBXN2A, UBXN2B, VPS4A, VPS4B
